Relations of Homo sapiens KIF2A in MSigDB transcription factor motif sets, through Pathway Commons

KIF2A has its expression controlled by FOXO4; LEF1.